KEGG_ACUTE_MYELOID_LEUKEMIA
Homo sapiens, MSigDB 2026.2.Hs, KEGG legacy pathways

Acute myeloid leukemia. Two major types of genetic events are crucial for the molecular pathogenesis of acute myeloid leukemias (AML) : activating mutations of signal transduction intermediates and alterations in myeloid transcription factors governing hematopoietic differentiation. Both aberrant and constitutive activation of signal transduction molecules are found in about 50% of primary AML bone marrow samples, and seem to contribute to the increased proliferation and apoptosis resistance. The most common of these activating events were observed in the RTK Flt3, in N-Ras and K-Ras, in Kit, and sporadically in other RTKs. Specific haematopoietic transcription factors are crucial for differentiation to particular lineages during normal differentiation, but are frequently disrupted in AML. Some mechanisms of disruption involve the effect of fusion proteins that are generated by chromosomal translocations on haematopoietic transcription factors. In other cases, the transcription factors themselves are mutated.

Exact source: hsa05221

Members (57):
AKT1, AKT2, AKT3, ARAF, BAD, BRAF, CCNA1, CCND1, CEBPA, CHUK, EIF4EBP1, FLT3, GRB2, HRAS, IKBKB, IKBKG, JUP, KIT, KRAS, LEF1, MAP2K1, MAP2K2, MAPK1, MAPK3, MTOR,
MYC, NFKB1, NRAS, PIK3CA, PIK3CB, PIK3CD, PIK3CG, PIK3R1, PIK3R2, PIK3R3, PIK3R5, PIM1, PIM2, PML, PPARD, RAF1, RARA, RELA, RPS6KB1, RPS6KB2, RUNX1, RUNX1T1, SOS1, SOS2, SPI1,
STAT3, STAT5A, STAT5B, TCF7, TCF7L1, TCF7L2, ZBTB16
